Gene set: PMC7553275-ppat.1008851.s008.xlsx-UP Expec Genes overlap-Common To Duodenum And Colon
Species: Homo sapiens
Database: Enrichr library Rummagene signatures
Study: PMC7553275
Set type: gene sets mined from supplementary tables of open-access papers
Resource: https://rummagene.com/

Labelled up (22):
SPIN4, ABHD3, KIAA1217, ZFC3H1, ST3GAL4, HDGFL2, AUP1, SLC44A4, ARL4C, DDIT4, WTAP, IRF7, FXYD5, CLK1, FAM50A, RAB12, HNRNPDL, SRSF2, TIMP1, CSF1, DNAJB6, ARTN
